# BCL11A (BCL11 transcription factor A)

Organism: Homo sapiens
Source: ChEA3 tissue library, retina
Content: genes co-expressed with the factor in samples of this tissue

Co-expressed genes (300):
NSUN6, ACVR2B, KLHL23, PDE7A, NVL, PTBP2, GREB1, TGFBR1, CCNJ, CCDC138, FAM117B, CAVIN4, PHF14, MTF2, PBRM1, SKIDA1, SRSF12, BPHL, LCOR, ZSCAN23, GPR19, ZSCAN12P1, MTX3, DHX57, TEX15,
ZNF107, ZNF670, FLVCR1, SUV39H2, PAPOLG, CNTRL, ITPRIPL1, RP3-403A15.5, TARBP1, CEP170, CCT6A3P, ADGRA3, CBR4, SEMA6C, KCNS2, N4BP2, E2F5, DRAXIN, RAB39A, FUT9, PBX1, ZSCAN16, TMEFF1, SMARCAD1, SPAST,
CREB3L4, TET3, NAA16, TAF1A, ZSCAN12, ZNF195, MTCL3, DHX36, SOX11, SINHCAF, SLC4A8, NEK3, ADGRB3, PSPC1, ZNF852, TCERG1, PRR3, USP49, CDH12P2, PSMG4, TRIM71, TRIM24, GCFC2, SLCO5A1, CCT6A2P,
CEP78, MAPKAPK5, ZNF678, ZNF669, BEND4, CPSF6, IPO9, KDM1A, SUPT3H, ZNF141, PGBD1, GRIP1, CPAP, PTCD3, LBR, HES6, EMC3-AS1, ZNF33B, THUMPD2, PURG, TPR, NDUFAF7, LDLRAD3, MLLT10, INSM2,
SNAPC3, ZNF732, DEUP1, ZNF605, ZSCAN9, MYO16, HAUS3, DHX9, ENAH, DCAF16, RP11-1023L17.1, GPATCH2, KIAA1586, TMEM170B, DHX15, NRARP, CCNT2, GALNT8, HDAC2, C10orf105, CRACD, ZKSCAN7, SLC10A7, PCDHA3, ARL5B,
PCDHA2, HNRNPU, TUBA5P, EIF3EP1, MRPS31P5, SYT16, MASP2, GNG4, AC092835.2, PCDHA8, TUBB2B, UHRF2, ZBTB39, TAFA2, SLC39A10, EZH2, PGAP1, FOXN2, SMAD9, PCDHA5, C8orf44, SECISBP2, NBPF12, DNA2, MAML3,
PMS1, CEP97, ZNF718, ZNF184, PPIP5K2, TBC1D7, CCDC112, CCDC77, ZNF138, ANGEL2, ROBO2, BMS1P2, RFX3, KNTC1, KALRN, PHOSPHO2, FARP1, TNKS, DCLRE1C, NUP42, SAAL1, NDUFAF6, TRIM13, RP11-159H10.1, FUBP1,
MDM4, FANCC, KBTBD6, AADAT, RP4-635E18.9, CELSR3, ZMYM2, BICD1, FAR2P3, CD207, EBLN2, CDKAL1, CHD1, NCBP1, CNOT10, CCDC60, SP3, ING5, WDR27, CHD7, NSD3, ANAPC4, UBR5, DPY19L2P1, ITGB3BP,
SLC44A5, VASH2, RASGEF1B, ARHGAP19-SLIT1, MED28, DYNLT2, TMEM169, PLCL2, IQCC, PDS5B, MTRF1, KIF15, TAS2R20, CDC7, SREK1, NKTR, H2BC27P, KIAA1958, MSH6, RP11-746P2.3, AC011290.5, POLB, PLEKHA8, WDCP, EGFEM1P,
BCL7A, STOX2, ARHGAP19, ZNF620, ZNF789, RMP64, ZNF660, MED17, CHRNA1, RBBP4, PDZK1, SYK, AC083862.6, TIAM2, H3C12, FSAF1, CNTLN, ZNF273, LCORL, RP11-366M4.11, ZNF140, CNOT2, MSH2, HAUS1P3, TRIM33,
RP11-295P9.13, RIF1, ELOCP19, HDAC1P2, MTBP, NAALAD2, NUP160, HELLS, SMARCC1, BAZ1A, PRP4K, AF131215.1, RBM8A, KRT18P6, CDCA4P1, PCDHB15, RP11-33B1.1, AC007386.3, NR2C2, H3-3A, TRMT10B, ZBTB10, ATF7IP, CEP162, DMTF1,
SESTD1, CEP68, TPTE2P1, RBM12B, COCH, RP11-551L14.8, PCDHA9, CACNA1B, KCNMB4, JAKMIP2, RIPPLY2, RP11-667M19.9, SFPQ, LDAH, POLR2D, ACBD6, H1-5, TAS2R19, ADGRL2, TDP1, MAPK8, PRSS42P, AC007256.5, XPO5, SLC16A9
